Set: TG(15:0/22:5(7Z,10Z,13Z,16Z,19Z)/22:4(7Z,10Z,13Z,16Z))
Species: Homo sapiens
Database: Harmonizome dataset HMDB Metabolites of Enzymes
Link: http://www.hmdb.ca/metabolites/HMDB43763
Set type: metabolite
Association: protein-metabolite associations by manual literature curation
Measurement: association by literature curation

Genes (34):
- MOGAT2 (monoacylglycerol O-acyltransferase 2)
- MGLL (monoglyceride lipase)
- LIPA (lipase A, lysosomal acid type)
- LIPC (lipase C, hepatic type)
- PNLIP (pancreatic lipase)
- MOGAT3 (monoacylglycerol O-acyltransferase 3)
- CETP (cholesteryl ester transfer protein)
- PNLIPRP1 (pancreatic lipase related protein 1)
- CD36 (CD36 molecule (CD36 blood group))
- SLC27A1 (solute carrier family 27 member 1)
- APOA1 (apolipoprotein A1)
- LPL (lipoprotein lipase)
- CPT1A (carnitine palmitoyltransferase 1A)
- PNLIPRP2 (pancreatic lipase related protein 2 (gene/pseudogene))
- APOC3 (apolipoprotein C3)
- LIPG (lipase G, endothelial type)
- APOA5 (apolipoprotein A5)
- DGAT2 (diacylglycerol O-acyltransferase 2)
- PNPLA3 (patatin like domain 3, 1-acylglycerol-3-phosphate O-acyltransferase)
- MTTP (microsomal triglyceride transfer protein)
- LIPE (lipase E, hormone sensitive type)
- LIPF (lipase F, gastric type)
- CPT1B (carnitine palmitoyltransferase 1B)
- APOE (apolipoprotein E)
- DGAT1 (diacylglycerol O-acyltransferase 1)
- MOGAT1 (monoacylglycerol O-acyltransferase 1)
- CES1 (carboxylesterase 1)
- PLB1 (phospholipase B1)
- P4HB (prolyl 4-hydroxylase subunit beta)
- APOA4 (apolipoprotein A4)
- PNPLA4 (patatin like domain 4, phospholipase and triacylglycerol lipase)
- APOB (apolipoprotein B)
- CEL (carboxyl ester lipase)
- CPT2 (carnitine palmitoyltransferase 2)
